microRNA set: NLRP13
Species: Homo sapiens
Database: miEAA, miRTarBase mature

microRNAs (1):
hsa-miR-335-5p
